Human papillomavirus type 90 putative replication protein E1 (gene: E1)
Homo sapiens, Enrichr library Virus-Host PPI P-HIPSTer 2020

Set type: human proteins that interact, or are predicted to interact, with a virus or viral protein
Resource: http://phipster.org/

Genes (18):
- APP (amyloid beta precursor protein)
- ATM (ATM serine/threonine kinase)
- CTNNB1 (catenin beta 1)
- ELAVL1 (ELAV like RNA binding protein 1)
- FN1 (fibronectin 1)
- GRB2 (growth factor receptor bound protein 2)
- MDM2 (MDM2 proto-oncogene)
- NPM1 (nucleophosmin 1)
- SQSTM1 (sequestosome 1)
- SRC (SRC proto-oncogene, non-receptor tyrosine kinase)
- STAT1 (signal transducer and activator of transcription 1)
- STAT3 (signal transducer and activator of transcription 3)
- SUMO1 (small ubiquitin like modifier 1)
- TAP2 (transporter 2, ATP binding cassette subfamily B member)
- TERF2 (telomeric repeat binding factor 2)
- TK1 (thymidine kinase 1)
- VCAM1 (vascular cell adhesion molecule 1)
- VCP (valosin containing protein)
